# ribonucleoprotein complex binding

Organism: Gallus gallus
Source: Gene Ontology annotations
Aspect: molecular function
Evidence codes: IBA biological aspect of ancestor; IEA electronic annotation

Binding to a complex of RNA and protein.

Genes annotated directly (4):
- UHMK1 (U2AF homology motif kinase 1): enables, IBA; IEA
- SECISBP2 (SECIS binding protein 2): enables, IBA; IEA
- RPLP1 (ribosomal protein lateral stalk subunit P1): enables, IBA
- SECISBP2L (SECIS binding protein 2 like): enables, IBA

Genes annotated directly: enables, IEA (21):
RNASEL, CBX5, BOP1, SMG6, ITCH, GEMIN4, DDX5, PRMT7, PRPF6, IFIH1, LONRF2, EEFSEC, PPIH, HNRNPU, FXR1, SRP54, MDM2, PHF6, PRMT5, WDR12, PES1

Further genes annotated to more specific terms (87):
- ZC3H12A (zinc finger CCCH-type containing 12A)
- TMA16 (translation machinery associated 16 homolog)
- MTOR (mechanistic target of rapamycin)
- IGHMBP2 (immunoglobulin mu binding protein 2)
- ERAL1 (Era like 12S mitochondrial rRNA chaperone 1)
- MALSU1 (mitochondrial assembly of ribosomal large subunit 1)
- MTRES1 (mitochondrial transcription rescue factor 1)
- EIF3K (eukaryotic translation initiation factor 3 subunit K)
- FMR1 (Fragile X messenger ribonucleoprotein 1)
- GTPBP6 (GTP binding protein 6 (putative))
- NDUFAB1 (NADH:ubiquinone oxidoreductase subunit AB1)
- MPV17L2 (MPV17 mitochondrial inner membrane protein like 2)
- ZNF622 (zinc finger protein 622)
- GUF1 (GUF1 homolog, GTPase)
- CPEB1 (cytoplasmic polyadenylation element binding protein 1)
- PELO (pelota mRNA surveillance and ribosome rescue factor)
- DHX29 (DExH-box helicase 29)
- GEMIN5 (gem nuclear organelle associated protein 5)
- EIF5A (eukaryotic translation initiation factor 5A)
- CPEB4 (cytoplasmic polyadenylation element binding protein 4)
- SNRPN (small nuclear ribonucleoprotein polypeptide N)
- SRP72 (signal recognition particle 72)
- SBDS (SBDS ribosome maturation factor)
- G3BP1 (G3BP stress granule assembly factor 1)
- CINP (cyclin dependent kinase 2 interacting protein)
- RBM23 (RNA binding motif protein 23)
- CSDE1 (cold shock domain containing E1)
- STRAP (serine/threonine kinase receptor associated protein)
- SEC61A2 (Sec61 translocon alpha 2 subunit)
- XPO5 (exportin 5)
- EIF5A2 (eukaryotic translation initiation factor 5A2)
- ZNF593 (zinc finger protein 593)
- IMPACT (impact RWD domain protein)
- SERBP1 (SERPINE1 mRNA binding protein 1)
- CPEB2 (cytoplasmic polyadenylation element binding protein 2)
- NAA16 (N(alpha)-acetyltransferase 16, NatA auxiliary subunit)
- EIF1B (eukaryotic translation initiation factor 1B)
- LARP1 (La ribonucleoprotein domain family member 1)
- A0A8V0X4V2
- NAA15 (N(alpha)-acetyltransferase 15, NatA auxiliary subunit)
- NOPCHAP1 (NOP protein chaperone 1)
- EIF6 (eukaryotic translation initiation factor 6)
- EFL1 (elongation factor like GTPase 1)
- ABCE1 (ATP binding cassette subfamily E member 1 (L blood group))
- UNG (uracil DNA glycosylase)
- NAA10 (N-alpha-acetyltransferase 10, NatA catalytic subunit)
- LOC107049895 (LETM1 domain-containing protein 1-like)
- SRP68 (signal recognition particle 68)
- EIF1 (eukaryotic translation initiation factor 1)
- ZNF598 (zinc finger protein 598)
- DHX33 (DEAH (Asp-Glu-Ala-His) box polypeptide 33)
- UNK (unk zinc finger)
- NVL (nuclear VCP-like)
- MTIF3 (mitochondrial translational initiation factor 3)
- SRPRA (SRP receptor alpha subunit)
- A0A8V0YUS2
- SPATA5L1 (spermatogenesis associated 5 like 1)
- SPATA5 (spermatogenesis associated 5)
- GTPBP10 (GTP binding protein 10)
- CPEB3 (cytoplasmic polyadenylation element binding protein 3)
- LETM2 (leucine zipper and EF-hand containing transmembrane protein 2)
- SEC61A1 (Sec61 translocon alpha 1 subunit)
- HSPA5 (heat shock 70kDa protein 5 (glucose-regulated protein, 78kDa))
- RACK1 (receptor for activated C kinase 1)
- DENR (density regulated re-initiation and release factor)
- NMD3 (NMD3 ribosome export adaptor)
- LETM1 (leucine zipper and EF-hand containing transmembrane protein 1)
- SMIM4 (small integral membrane protein 4)
- TMCO1 (transmembrane and coiled-coil domains 1)
- EIF2A (eukaryotic translation initiation factor 2A)
- RBFA (ribosome binding factor A (putative))
- DNAJC2 (DnaJ heat shock protein family (Hsp40) member C2)
- USP16 (ubiquitin specific peptidase 16)
- DERL3 (derlin 3)
- PTCD3 (pentatricopeptide repeat domain 3)
- EIF2S1 (eukaryotic translation initiation factor 2 subunit alpha)
- PM5 (pM5 protein)
- A0A8V0ZRL8
- HABP4 (hyaluronan binding protein 4)
- MTRFR (mitochondrial translation release factor in rescue)
- LTN1 (listerin E3 ubiquitin protein ligase 1)
- DAP (death associated protein)
- NEMF (nuclear export mediator factor)
- OLA1 (Obg like ATPase 1)
- NCLN (nicalin)
- YTHDF3 (YTH N6-methyladenosine RNA binding protein 3)
- EEF2 (eukaryotic translation elongation factor 2)

Identifier: GO:0043021
Synonyms: protein-RNA complex binding; ribonucleoprotein binding; RNP binding
Parent terms: is a protein-containing complex binding
Child terms with annotated genes: signal recognition particle binding (4); snoRNP binding (1); ribosome binding (70); snRNP binding (4); RISC complex binding (2); preribosome binding (7)
